# ONECUT2 (one cut homeobox 2) (part 2 of 5)

Organism: Homo sapiens
Source: GTRD 20.06
Method: at least one ChIP-seq meta-cluster of the factor in the promoter, -1000 to +100 bp from the transcription start site

Bound genes, continued:
DCXR DCXR-DT DDAH1 DDB1 DDB2 DDC DDHD1 DDHD2 DDI2 DDIT4-AS1 DDO DDR2 DDX1 DDX10P1 DDX11 DDX11-AS1 DDX17 DDX19B DDX24 DDX27 DDX3Y DDX41 DDX42 DDX46 DDX47
DDX5 DDX50 DDX52 DDX59 DDX59-AS1 DDX5P1 DDX6 DDX60 DDX60L DEDD DEF6 DEFA8P DEFB109F DEFB132 DEGS1 DEGS2 DEK DELE1 DELEC1 DEMA1 DENND11 DENND1A DENND1B DENND2A DENND2B
DENND2C DENND2D DENND3 DENND4A DENND4C DENND5A DENND5B DENND5B-AS1 DENND6A DENND6A-DT DENR DEPDC1 DEPDC1-AS1 DEPDC1B DEPDC4 DEPDC5 DERA DERL1 DERL2 DET1 DEUP1 DEXI DFFB DGAT1 DGAT2
DGAT2L6 DGKA DGKB DGKD DGKE DGKG DGKH DGLUCY DGUOK DHCR7 DHDDS DHFR DHFR2 DHODH DHRS1 DHRS12 DHRS4-AS1 DHRS7 DHRS7B DHRS9 DHX15 DHX16 DHX35 DHX36 DHX38
DHX40 DHX57 DHX9 DIAPH3 DIAPH3-AS1 DICER1 DICER1-AS1 DIDO1 DIMT1 DIO2 DIP2A DIP2B DIP2C-AS1 DIPK1A DIRAS2 DIS3L DIS3L2 DIXDC1 DKK4 DLAT DLC1 DLD DLEU2 DLG1 DLG2
DLG5 DLGAP1 DLGAP1-AS3 DLGAP2 DLGAP5P1 DLL1 DLST DLX2 DLX6 DMAC2L DMBT1 DMBX1 DMC1 DMRT3 DMXL1 DMXL2 DNAAF11 DNAAF4 DNAAF4-CCPG1 DNAH1 DNAH11 DNAH12 DNAH14 DNAH17 DNAH2
DNAH5 DNAH7 DNAH9 DNAI3 DNAI4 DNAI7 DNAJA1 DNAJA2 DNAJA2-DT DNAJA3 DNAJB1 DNAJB11 DNAJB12 DNAJB4 DNAJB6 DNAJB7 DNAJB9 DNAJC1 DNAJC11 DNAJC12 DNAJC13 DNAJC16 DNAJC18 DNAJC19P4 DNAJC2
DNAJC21 DNAJC24 DNAJC25 DNAJC25-GNG10 DNAJC27 DNAJC27-AS1 DNAJC28 DNAJC4 DNAJC5B DNAJC7 DNAJC9 DNAL1 DNALI1 DNASE1 DNASE1L1 DNASE2B DNHD1 DNM1L DNM1P46 DNM2 DNM3 DNMBP DNPEP DNTTIP2 DOCK10
DOCK2 DOCK4 DOCK4-AS1 DOCK5 DOCK7 DOCK9 DOK1 DOK6 DONSON DOP1A DOP1B DORIP1 DPAGT1 DPH1 DPH5 DPH5-DT DPH6 DPM1 DPP10 DPP3 DPP8 DPP9 DPPA3P10 DPPA3P12 DPPA3P9
DPRXP3 DPY19L3 DPY19L3-DT DPY30 DPYD DPYS DPYSL2 DR1 DRAM1 DRAM2 DRAP1 DRC10 DRC4 DRC8 DRC9 DRG1 DRG1P2 DROSHA DRP2 DSC1 DSC3 DSE DSG1-AS1 DSP DSP-AS1
DST DSTN DSTNP3 DTD1 DTD2 DTL DTNA DTNB DTNBP1 DTWD1 DTWD1P1 DTWD2 DTYMK DUSP1 DUSP10 DUSP11 DUSP14 DUSP18 DUSP19 DUSP21 DUSP22 DUSP23 DUSP3 DUSP4 DUSP5
DUSP6 DUT DUX4L35 DUXA DUXAP1 DUXAP11 DVL2 DYM DYNAP DYNC1I1 DYNC1I2 DYNC1LI2 DYNC2H1 DYNC2I1 DYNC2LI1 DYNLL1 DYNLRB2 DYNLT2 DYNLT2B DYNLT4 DYRK1A DYRK2 DYRK4 DZIP3 E2F3-IT1
E2F5 E2F7 EAF1 EAPP EARS2 EBAG9 EBLN2 EBNA1BP2 ECD ECE1 ECH1 ECHDC1 ECHDC2 ECI2 ECI2-DT ECPAS EDA EDC3 EDEM1 EDEM2 EDEM3 EDN1 EDRF1 EDRF1-DT EEA1
EED EEF1A1 EEF1A1P14 EEF1A1P20 EEF1A1P23 EEF1A1P3 EEF1A1P35 EEF1A1P36 EEF1A1P4 EEF1A1P40 EEF1A1P8 EEF1A2 EEF1AKMT1 EEF1AKMT2 EEF1B2 EEF1E1 EEF1G EEF2 EEF2K EEFSEC EEIG2 EEPD1 EFCAB11 EFCAB13 EFCAB14
EFCAB14-AS1 EFCAB3 EFCAB5 EFCAB6 EFCAB6-DT EFCAB7 EFCAB8 EFHB EFHC1 EFHC2 EFHD1 EFL1 EFNA1 EFNA5 EFNB2 EFTUD2 EGF EGFLAM EGFLAM-AS1 EGFLAM-AS2 EGFR EGLN1 EGLN3 EGR2 EHD2
EHD3 EHD4 EHF EHMT1 EI24P6 EID1 EID2 EIF1AY EIF1B EIF2AK1P1 EIF2AK2 EIF2AK3 EIF2AK3-DT EIF2B1 EIF2B2 EIF2B3 EIF2B5 EIF2D EIF2S3 EIF3A EIF3E EIF3F EIF3G EIF3H EIF3J
EIF4A1 EIF4A1P10 EIF4A1P12 EIF4A2 EIF4A3 EIF4BP5 EIF4E EIF4E2 EIF4ENIF1 EIF4G2 EIF4G3 EIF4H EIF5 EIF5A EIF5A2 EIF5AL1 EIF6 EIPR1 ELAC2 ELAVL1 ELAVL2 ELAVL4 ELAVL4-AS1 ELF1 ELF2
ELF3 ELF5 ELFN1-AS1 ELK1P1 ELK2AP ELK4 ELL ELMO2 ELMO3 ELMOD2 ELMOD3 ELOB ELOBP1 ELOF1 ELOVL5 ELOVL7 ELP1 ELP2 ELP3 ELP5 ELP6 EMB EMC4 EMC7 EMC8
EMC9 EMD EME1 EMG1 EMG1-1 EML1 EML2 EML4 EML4-AS1 EML5 EML6 EMP1 EMP2 EMSY EMSY-DT EMX1 EMX2 EMX2OS ENAH ENAM ENC1 ENHO ENO1 ENO3 ENO4
ENOSF1 ENOX1 ENPEP ENPP3 ENPP4 ENSA ENSG00000004866 ENSG00000069712 ENSG00000106540 ENSG00000108442 ENSG00000115239 ENSG00000116652 ENSG00000116957 ENSG00000119812 ENSG00000120341 ENSG00000120709 ENSG00000124224 ENSG00000125514 ENSG00000125695 ENSG00000126861 ENSG00000130703 ENSG00000132204 ENSG00000133808 ENSG00000133961 ENSG00000137843
ENSG00000139323 ENSG00000145075 ENSG00000145391 ENSG00000145835 ENSG00000145979 ENSG00000146147 ENSG00000151067 ENSG00000151327 ENSG00000151611 ENSG00000154874 ENSG00000157306 ENSG00000158169 ENSG00000159216 ENSG00000162840 ENSG00000164053 ENSG00000165121 ENSG00000166748 ENSG00000166984 ENSG00000167774 ENSG00000167807 ENSG00000171714 ENSG00000172974 ENSG00000174325 ENSG00000174680 ENSG00000174840
ENSG00000176124 ENSG00000176752 ENSG00000177197 ENSG00000177770 ENSG00000178457 ENSG00000178503 ENSG00000178636 ENSG00000178882 ENSG00000179101 ENSG00000179362 ENSG00000179979 ENSG00000180071 ENSG00000180189 ENSG00000181101 ENSG00000181227 ENSG00000181355 ENSG00000181511 ENSG00000181705 ENSG00000181741 ENSG00000182230 ENSG00000182257 ENSG00000182621 ENSG00000183122 ENSG00000183308 ENSG00000183663
ENSG00000183929 ENSG00000186047 ENSG00000186369 ENSG00000186448 ENSG00000186676 ENSG00000186854 ENSG00000186940 ENSG00000187534 ENSG00000187536 ENSG00000187695 ENSG00000187762 ENSG00000187812 ENSG00000188459 ENSG00000196085 ENSG00000196096 ENSG00000196295 ENSG00000196605 ENSG00000196656 ENSG00000196951 ENSG00000197099 ENSG00000197376 ENSG00000197445 ENSG00000197536 ENSG00000197943 ENSG00000197991
ENSG00000198106 ENSG00000198948 ENSG00000199815 ENSG00000199906 ENSG00000199927 ENSG00000200091 ENSG00000200243 ENSG00000200570 ENSG00000201010 ENSG00000201458 ENSG00000201600 ENSG00000202099 ENSG00000202187 ENSG00000203321 ENSG00000203387 ENSG00000203497 ENSG00000203498 ENSG00000203546 ENSG00000203709 ENSG00000203761 ENSG00000203804 ENSG00000203825 ENSG00000204055 ENSG00000204060 ENSG00000204365
ENSG00000204399 ENSG00000204422 ENSG00000204429 ENSG00000204637 ENSG00000204787 ENSG00000204860 ENSG00000204904 ENSG00000205266 ENSG00000205464 ENSG00000205622 ENSG00000205955 ENSG00000206828 ENSG00000212127 ENSG00000212397 ENSG00000212541 ENSG00000212978 ENSG00000213003 ENSG00000213014 ENSG00000213032 ENSG00000213050 ENSG00000213060 ENSG00000213061 ENSG00000213078 ENSG00000213087 ENSG00000213137
ENSG00000213148 ENSG00000213178 ENSG00000213194 ENSG00000213264 ENSG00000213310 ENSG00000213383 ENSG00000213430 ENSG00000213440 ENSG00000213443 ENSG00000213530 ENSG00000213561 ENSG00000213574 ENSG00000213604 ENSG00000213605 ENSG00000213608 ENSG00000213667 ENSG00000213772 ENSG00000213790 ENSG00000213871 ENSG00000213872 ENSG00000213877 ENSG00000213888 ENSG00000213925 ENSG00000213959 ENSG00000214106
ENSG00000214145 ENSG00000214189 ENSG00000214204 ENSG00000214222 ENSG00000214283 ENSG00000214286 ENSG00000214289 ENSG00000214405 ENSG00000214433 ENSG00000214460 ENSG00000214578 ENSG00000214727 ENSG00000214759 ENSG00000214807 ENSG00000214832 ENSG00000214869 ENSG00000214889 ENSG00000214900 ENSG00000214992 ENSG00000215086 ENSG00000215110 ENSG00000215154 ENSG00000215199 ENSG00000215221 ENSG00000215351
ENSG00000215380 ENSG00000215447 ENSG00000215483 ENSG00000215486 ENSG00000215492 ENSG00000215493 ENSG00000215838 ENSG00000215878 ENSG00000215905 ENSG00000216285 ENSG00000216324 ENSG00000216663 ENSG00000216775 ENSG00000216966 ENSG00000217041 ENSG00000217078 ENSG00000217094 ENSG00000217195 ENSG00000217330 ENSG00000217372 ENSG00000217643 ENSG00000218173 ENSG00000218180 ENSG00000218198 ENSG00000218213
ENSG00000218537 ENSG00000218976 ENSG00000219222 ENSG00000219262 ENSG00000219273 ENSG00000219284 ENSG00000219302 ENSG00000219433 ENSG00000219532 ENSG00000219682 ENSG00000219797 ENSG00000220326 ENSG00000220446 ENSG00000220666 ENSG00000221406 ENSG00000221514 ENSG00000221711 ENSG00000222210 ENSG00000222438 ENSG00000222448 ENSG00000222604 ENSG00000222736 ENSG00000222744 ENSG00000222895 ENSG00000223039
ENSG00000223117 ENSG00000223393 ENSG00000223396 ENSG00000223401 ENSG00000223403 ENSG00000223427 ENSG00000223460 ENSG00000223470 ENSG00000223479 ENSG00000223506 ENSG00000223508 ENSG00000223514 ENSG00000223559 ENSG00000223621 ENSG00000223635 ENSG00000223679 ENSG00000223715 ENSG00000223721 ENSG00000223725 ENSG00000223734 ENSG00000223745 ENSG00000223749 ENSG00000223797 ENSG00000223812 ENSG00000223838
ENSG00000223864 ENSG00000223869 ENSG00000223908 ENSG00000223910 ENSG00000224031 ENSG00000224032 ENSG00000224061 ENSG00000224063 ENSG00000224069 ENSG00000224078 ENSG00000224082 ENSG00000224094 ENSG00000224222 ENSG00000224252 ENSG00000224277 ENSG00000224312 ENSG00000224367 ENSG00000224400 ENSG00000224407 ENSG00000224415 ENSG00000224418 ENSG00000224436 ENSG00000224467 ENSG00000224476 ENSG00000224505
ENSG00000224540 ENSG00000224563 ENSG00000224566 ENSG00000224579 ENSG00000224585 ENSG00000224647 ENSG00000224671 ENSG00000224685 ENSG00000224727 ENSG00000224761 ENSG00000224783 ENSG00000224786 ENSG00000224836 ENSG00000224850 ENSG00000224856 ENSG00000224897 ENSG00000224943 ENSG00000224988 ENSG00000225039 ENSG00000225046 ENSG00000225082 ENSG00000225099 ENSG00000225118 ENSG00000225126 ENSG00000225173
ENSG00000225183 ENSG00000225255 ENSG00000225264 ENSG00000225297 ENSG00000225333 ENSG00000225336 ENSG00000225350 ENSG00000225415 ENSG00000225416 ENSG00000225418 ENSG00000225422 ENSG00000225442 ENSG00000225447 ENSG00000225486 ENSG00000225511 ENSG00000225549 ENSG00000225579 ENSG00000225580 ENSG00000225642 ENSG00000225711 ENSG00000225727 ENSG00000225728 ENSG00000225739 ENSG00000225746 ENSG00000225760
ENSG00000225787 ENSG00000225857 ENSG00000225869 ENSG00000225900 ENSG00000225960 ENSG00000225975 ENSG00000226024 ENSG00000226034 ENSG00000226042 ENSG00000226054 ENSG00000226068 ENSG00000226081 ENSG00000226098 ENSG00000226133 ENSG00000226147 ENSG00000226161 ENSG00000226186 ENSG00000226205 ENSG00000226211 ENSG00000226247 ENSG00000226253 ENSG00000226301 ENSG00000226338 ENSG00000226352 ENSG00000226370
ENSG00000226386 ENSG00000226389 ENSG00000226412 ENSG00000226419 ENSG00000226427 ENSG00000226440 ENSG00000226443 ENSG00000226478 ENSG00000226499 ENSG00000226519 ENSG00000226521 ENSG00000226553 ENSG00000226564 ENSG00000226577 ENSG00000226580 ENSG00000226595 ENSG00000226608 ENSG00000226652 ENSG00000226803 ENSG00000226808 ENSG00000226819 ENSG00000226825 ENSG00000226864 ENSG00000226878 ENSG00000226930
ENSG00000226965 ENSG00000226989 ENSG00000227009 ENSG00000227028 ENSG00000227036 ENSG00000227038 ENSG00000227064 ENSG00000227078 ENSG00000227096 ENSG00000227141 ENSG00000227160 ENSG00000227179 ENSG00000227180 ENSG00000227181 ENSG00000227291 ENSG00000227295 ENSG00000227368 ENSG00000227371 ENSG00000227454 ENSG00000227492 ENSG00000227509 ENSG00000227532 ENSG00000227538 ENSG00000227540 ENSG00000227607
ENSG00000227663 ENSG00000227671 ENSG00000227702 ENSG00000227710 ENSG00000227722 ENSG00000227840 ENSG00000227887 ENSG00000227946 ENSG00000227953 ENSG00000227986 ENSG00000227994 ENSG00000228015 ENSG00000228040 ENSG00000228098 ENSG00000228121 ENSG00000228124 ENSG00000228132 ENSG00000228143 ENSG00000228167 ENSG00000228175 ENSG00000228209 ENSG00000228217 ENSG00000228238 ENSG00000228242 ENSG00000228248
ENSG00000228252 ENSG00000228262 ENSG00000228288 ENSG00000228293 ENSG00000228323 ENSG00000228328 ENSG00000228350 ENSG00000228393 ENSG00000228437 ENSG00000228481 ENSG00000228485 ENSG00000228548 ENSG00000228589 ENSG00000228593 ENSG00000228624 ENSG00000228626 ENSG00000228639 ENSG00000228663 ENSG00000228687 ENSG00000228737 ENSG00000228804 ENSG00000228825 ENSG00000228839 ENSG00000228901 ENSG00000228918
ENSG00000228941 ENSG00000228952 ENSG00000228956 ENSG00000228962 ENSG00000229015 ENSG00000229016 ENSG00000229036 ENSG00000229052 ENSG00000229064 ENSG00000229093 ENSG00000229122 ENSG00000229127 ENSG00000229131 ENSG00000229152 ENSG00000229190 ENSG00000229204 ENSG00000229241 ENSG00000229287 ENSG00000229288 ENSG00000229289 ENSG00000229299 ENSG00000229316 ENSG00000229388 ENSG00000229399 ENSG00000229400
ENSG00000229436 ENSG00000229447 ENSG00000229473 ENSG00000229509 ENSG00000229542 ENSG00000229593 ENSG00000229612 ENSG00000229616 ENSG00000229642 ENSG00000229666 ENSG00000229668 ENSG00000229692 ENSG00000229703 ENSG00000229715 ENSG00000229751 ENSG00000229759 ENSG00000229766 ENSG00000229830 ENSG00000229840 ENSG00000229878 ENSG00000229886 ENSG00000229917 ENSG00000229918 ENSG00000229999 ENSG00000230021
ENSG00000230024 ENSG00000230030 ENSG00000230080 ENSG00000230083 ENSG00000230165 ENSG00000230183 ENSG00000230192 ENSG00000230198 ENSG00000230237 ENSG00000230284 ENSG00000230309 ENSG00000230313 ENSG00000230320 ENSG00000230323 ENSG00000230425 ENSG00000230434 ENSG00000230438 ENSG00000230530 ENSG00000230565 ENSG00000230593 ENSG00000230639 ENSG00000230710 ENSG00000230783 ENSG00000230860 ENSG00000230863
ENSG00000230952 ENSG00000230990 ENSG00000230993 ENSG00000231020 ENSG00000231034 ENSG00000231060 ENSG00000231079 ENSG00000231102 ENSG00000231150 ENSG00000231154 ENSG00000231160 ENSG00000231169 ENSG00000231170 ENSG00000231208 ENSG00000231251 ENSG00000231276 ENSG00000231280 ENSG00000231294 ENSG00000231296 ENSG00000231304 ENSG00000231310 ENSG00000231351 ENSG00000231398 ENSG00000231409 ENSG00000231424
ENSG00000231516 ENSG00000231549 ENSG00000231564 ENSG00000231569 ENSG00000231579 ENSG00000231619 ENSG00000231646 ENSG00000231648 ENSG00000231655 ENSG00000231726 ENSG00000231747 ENSG00000231762 ENSG00000231764 ENSG00000231770 ENSG00000231840 ENSG00000231856 ENSG00000231942 ENSG00000232050 ENSG00000232059 ENSG00000232136 ENSG00000232142 ENSG00000232175 ENSG00000232208 ENSG00000232212 ENSG00000232229
ENSG00000232305 ENSG00000232342 ENSG00000232387 ENSG00000232445 ENSG00000232455 ENSG00000232492 ENSG00000232493 ENSG00000232498 ENSG00000232525 ENSG00000232554 ENSG00000232559 ENSG00000232603 ENSG00000232618 ENSG00000232624 ENSG00000232630 ENSG00000232663 ENSG00000232675 ENSG00000232696 ENSG00000232702 ENSG00000232718 ENSG00000232734 ENSG00000232756 ENSG00000232813 ENSG00000232855 ENSG00000232875
ENSG00000232885 ENSG00000232887 ENSG00000232889 ENSG00000232903 ENSG00000232912 ENSG00000232917 ENSG00000232959 ENSG00000232994 ENSG00000232999 ENSG00000233020 ENSG00000233033 ENSG00000233044 ENSG00000233045 ENSG00000233058 ENSG00000233098 ENSG00000233117 ENSG00000233143 ENSG00000233155 ENSG00000233183 ENSG00000233205 ENSG00000233225 ENSG00000233246 ENSG00000233327 ENSG00000233367 ENSG00000233396
ENSG00000233402 ENSG00000233405 ENSG00000233438 ENSG00000233464 ENSG00000233482 ENSG00000233491 ENSG00000233492 ENSG00000233499 ENSG00000233509 ENSG00000233514 ENSG00000233516 ENSG00000233529 ENSG00000233547 ENSG00000233548 ENSG00000233578 ENSG00000233583 ENSG00000233613 ENSG00000233664 ENSG00000233672 ENSG00000233684 ENSG00000233695 ENSG00000233730 ENSG00000233751 ENSG00000233766 ENSG00000233797
ENSG00000233805 ENSG00000233806 ENSG00000233830 ENSG00000233854 ENSG00000233860 ENSG00000233933 ENSG00000233937 ENSG00000233963 ENSG00000233971 ENSG00000233979 ENSG00000233998 ENSG00000234041 ENSG00000234042 ENSG00000234061 ENSG00000234076 ENSG00000234099 ENSG00000234117 ENSG00000234219 ENSG00000234350 ENSG00000234494 ENSG00000234509 ENSG00000234522 ENSG00000234529 ENSG00000234548 ENSG00000234565
ENSG00000234569 ENSG00000234604 ENSG00000234626 ENSG00000234663 ENSG00000234678 ENSG00000234680 ENSG00000234706 ENSG00000234717 ENSG00000234721 ENSG00000234724 ENSG00000234832 ENSG00000234872 ENSG00000235008 ENSG00000235013 ENSG00000235015 ENSG00000235020 ENSG00000235021 ENSG00000235045 ENSG00000235060 ENSG00000235079 ENSG00000235083 ENSG00000235129 ENSG00000235150 ENSG00000235159 ENSG00000235214
ENSG00000235232 ENSG00000235238 ENSG00000235240 ENSG00000235290 ENSG00000235325 ENSG00000235354 ENSG00000235438 ENSG00000235454 ENSG00000235469 ENSG00000235491 ENSG00000235497 ENSG00000235522 ENSG00000235549 ENSG00000235586 ENSG00000235595 ENSG00000235609 ENSG00000235617 ENSG00000235672 ENSG00000235677 ENSG00000235717 ENSG00000235748 ENSG00000235756 ENSG00000235782 ENSG00000235790 ENSG00000235804
ENSG00000235848 ENSG00000235861 ENSG00000235901 ENSG00000235943 ENSG00000235957 ENSG00000235964 ENSG00000235967 ENSG00000235992 ENSG00000236008 ENSG00000236015 ENSG00000236053 ENSG00000236060 ENSG00000236115 ENSG00000236152 ENSG00000236164 ENSG00000236165 ENSG00000236172 ENSG00000236190 ENSG00000236200 ENSG00000236244 ENSG00000236258 ENSG00000236323 ENSG00000236360 ENSG00000236405 ENSG00000236420
ENSG00000236440 ENSG00000236445 ENSG00000236447 ENSG00000236459 ENSG00000236474 ENSG00000236478 ENSG00000236500 ENSG00000236535 ENSG00000236550 ENSG00000236567 ENSG00000236596 ENSG00000236604 ENSG00000236606 ENSG00000236646 ENSG00000236703 ENSG00000236710 ENSG00000236717 ENSG00000236797 ENSG00000236862 ENSG00000236939 ENSG00000236993 ENSG00000237008 ENSG00000237021 ENSG00000237082 ENSG00000237099
ENSG00000237121 ENSG00000237138 ENSG00000237139 ENSG00000237141 ENSG00000237158 ENSG00000237173 ENSG00000237180 ENSG00000237193 ENSG00000237194 ENSG00000237227 ENSG00000237234 ENSG00000237285 ENSG00000237298 ENSG00000237317 ENSG00000237331 ENSG00000237347 ENSG00000237360 ENSG00000237396 ENSG00000237398 ENSG00000237415 ENSG00000237438 ENSG00000237460 ENSG00000237470 ENSG00000237499 ENSG00000237540
ENSG00000237553 ENSG00000237609 ENSG00000237620 ENSG00000237637 ENSG00000237655 ENSG00000237674 ENSG00000237719 ENSG00000237722 ENSG00000237728 ENSG00000237758 ENSG00000237831 ENSG00000237848 ENSG00000237876 ENSG00000237879 ENSG00000237882 ENSG00000237892 ENSG00000237923 ENSG00000237934 ENSG00000237936 ENSG00000237945 ENSG00000237964 ENSG00000237970 ENSG00000237978 ENSG00000237990 ENSG00000238038
ENSG00000238081 ENSG00000238110 ENSG00000238123 ENSG00000238150 ENSG00000238162 ENSG00000238189 ENSG00000238199 ENSG00000238225 ENSG00000238242 ENSG00000238275 ENSG00000238290 ENSG00000238344 ENSG00000238837 ENSG00000239256 ENSG00000239280 ENSG00000239435 ENSG00000239696 ENSG00000239828 ENSG00000239941 ENSG00000239978 ENSG00000240040 ENSG00000240050 ENSG00000240063 ENSG00000240216 ENSG00000240244
ENSG00000240265 ENSG00000240281 ENSG00000240291 ENSG00000240429 ENSG00000240520 ENSG00000240535 ENSG00000240621 ENSG00000240708 ENSG00000240790 ENSG00000240875 ENSG00000240970 ENSG00000241112 ENSG00000241143 ENSG00000241146 ENSG00000241202 ENSG00000241318 ENSG00000241334 ENSG00000241362 ENSG00000241383 ENSG00000241416 ENSG00000241499 ENSG00000241532 ENSG00000241592 ENSG00000241621 ENSG00000241636
ENSG00000241815 ENSG00000241907 ENSG00000241950 ENSG00000241993 ENSG00000242041 ENSG00000242094 ENSG00000242140 ENSG00000242154 ENSG00000242178 ENSG00000242195 ENSG00000242262 ENSG00000242267 ENSG00000242365 ENSG00000242440 ENSG00000242602 ENSG00000242771 ENSG00000242791 ENSG00000242849 ENSG00000242925 ENSG00000243024 ENSG00000243025 ENSG00000243095 ENSG00000243193 ENSG00000243243 ENSG00000243276
ENSG00000243349 ENSG00000243385 ENSG00000243402 ENSG00000243479 ENSG00000243498 ENSG00000243568 ENSG00000243583 ENSG00000243621 ENSG00000243664 ENSG00000243674 ENSG00000243680 ENSG00000243799 ENSG00000243802 ENSG00000243864 ENSG00000243915 ENSG00000243939 ENSG00000244144 ENSG00000244158 ENSG00000244167 ENSG00000244273 ENSG00000244300 ENSG00000244310 ENSG00000244346 ENSG00000244358 ENSG00000244480
ENSG00000244510 ENSG00000244513 ENSG00000244541 ENSG00000244560 ENSG00000244573 ENSG00000244619 ENSG00000244649 ENSG00000244668 ENSG00000244730 ENSG00000244879 ENSG00000245112 ENSG00000245281 ENSG00000245330 ENSG00000245552 ENSG00000245694 ENSG00000245750 ENSG00000245768 ENSG00000245904 ENSG00000245958 ENSG00000246250 ENSG00000246263 ENSG00000246316 ENSG00000246560 ENSG00000247199 ENSG00000247311
ENSG00000247373 ENSG00000247699 ENSG00000247844 ENSG00000248050 ENSG00000248121 ENSG00000248128 ENSG00000248161 ENSG00000248200 ENSG00000248216 ENSG00000248222 ENSG00000248227 ENSG00000248238 ENSG00000248286 ENSG00000248295 ENSG00000248340 ENSG00000248350 ENSG00000248444 ENSG00000248515 ENSG00000248547 ENSG00000248652 ENSG00000248696 ENSG00000248739 ENSG00000248740 ENSG00000248745 ENSG00000248766
ENSG00000248778 ENSG00000248807 ENSG00000248817 ENSG00000248911 ENSG00000248925 ENSG00000248926 ENSG00000248928 ENSG00000248949 ENSG00000248978 ENSG00000248986 ENSG00000249047 ENSG00000249049 ENSG00000249055 ENSG00000249069 ENSG00000249084 ENSG00000249085 ENSG00000249129 ENSG00000249157 ENSG00000249215 ENSG00000249216 ENSG00000249249 ENSG00000249262 ENSG00000249365 ENSG00000249472 ENSG00000249494
ENSG00000249514 ENSG00000249572 ENSG00000249577 ENSG00000249669 ENSG00000249673 ENSG00000249679 ENSG00000249686 ENSG00000249743 ENSG00000249745 ENSG00000249755 ENSG00000249763 ENSG00000249772 ENSG00000249773 ENSG00000249776 ENSG00000249798 ENSG00000249838 ENSG00000249843 ENSG00000249844 ENSG00000249898 ENSG00000249904 ENSG00000249924 ENSG00000249934 ENSG00000249936 ENSG00000249947 ENSG00000249950
ENSG00000249956 ENSG00000249967 ENSG00000249981 ENSG00000249985 ENSG00000250030 ENSG00000250049 ENSG00000250061 ENSG00000250076 ENSG00000250169 ENSG00000250222 ENSG00000250247 ENSG00000250253 ENSG00000250306 ENSG00000250331 ENSG00000250339 ENSG00000250357 ENSG00000250474 ENSG00000250519 ENSG00000250546 ENSG00000250566 ENSG00000250600 ENSG00000250603 ENSG00000250620 ENSG00000250622 ENSG00000250678
ENSG00000250711 ENSG00000250725 ENSG00000250728 ENSG00000250752 ENSG00000250771 ENSG00000250828 ENSG00000250910 ENSG00000250929 ENSG00000250980 ENSG00000250997 ENSG00000251003 ENSG00000251011 ENSG00000251038 ENSG00000251074 ENSG00000251078 ENSG00000251079 ENSG00000251106 ENSG00000251111 ENSG00000251171 ENSG00000251203 ENSG00000251279 ENSG00000251296 ENSG00000251301 ENSG00000251309 ENSG00000251325
ENSG00000251374 ENSG00000251391 ENSG00000251424 ENSG00000251453 ENSG00000251492 ENSG00000251495 ENSG00000251537 ENSG00000251604 ENSG00000251614 ENSG00000251623 ENSG00000251636 ENSG00000251675 ENSG00000251682 ENSG00000251685 ENSG00000251802 ENSG00000251940 ENSG00000252230 ENSG00000252238 ENSG00000252438 ENSG00000252569 ENSG00000252719 ENSG00000252787 ENSG00000252839 ENSG00000252868 ENSG00000252989
ENSG00000253135 ENSG00000253186 ENSG00000253213 ENSG00000253217 ENSG00000253227 ENSG00000253232 ENSG00000253233 ENSG00000253244 ENSG00000253264 ENSG00000253273 ENSG00000253290 ENSG00000253320 ENSG00000253348 ENSG00000253394 ENSG00000253434 ENSG00000253445 ENSG00000253467 ENSG00000253493 ENSG00000253496 ENSG00000253512 ENSG00000253535 ENSG00000253552 ENSG00000253553 ENSG00000253560 ENSG00000253567
ENSG00000253568 ENSG00000253605 ENSG00000253615 ENSG00000253623 ENSG00000253654 ENSG00000253676 ENSG00000253695 ENSG00000253723 ENSG00000253771 ENSG00000253777 ENSG00000253785 ENSG00000253819 ENSG00000253822 ENSG00000253861 ENSG00000253875 ENSG00000253894 ENSG00000253921 ENSG00000253937 ENSG00000253945 ENSG00000253964 ENSG00000254013 ENSG00000254045 ENSG00000254067 ENSG00000254080 ENSG00000254086
ENSG00000254099 ENSG00000254131 ENSG00000254198 ENSG00000254215 ENSG00000254233 ENSG00000254268 ENSG00000254271 ENSG00000254272 ENSG00000254275 ENSG00000254309 ENSG00000254333 ENSG00000254363 ENSG00000254418 ENSG00000254442 ENSG00000254447 ENSG00000254450 ENSG00000254454 ENSG00000254456 ENSG00000254562 ENSG00000254583 ENSG00000254590 ENSG00000254594 ENSG00000254635 ENSG00000254638 ENSG00000254644
ENSG00000254678 ENSG00000254702 ENSG00000254730 ENSG00000254767 ENSG00000254771 ENSG00000254835 ENSG00000254853 ENSG00000254890 ENSG00000254892 ENSG00000254894 ENSG00000254917 ENSG00000254941 ENSG00000254952 ENSG00000254953 ENSG00000254985 ENSG00000255022 ENSG00000255035 ENSG00000255045 ENSG00000255052 ENSG00000255073 ENSG00000255104 ENSG00000255136 ENSG00000255139 ENSG00000255169 ENSG00000255188
ENSG00000255198 ENSG00000255231 ENSG00000255232 ENSG00000255254 ENSG00000255265 ENSG00000255276 ENSG00000255286 ENSG00000255288 ENSG00000255291 ENSG00000255293 ENSG00000255299 ENSG00000255311 ENSG00000255315 ENSG00000255327 ENSG00000255347 ENSG00000255358 ENSG00000255418 ENSG00000255432 ENSG00000255442 ENSG00000255448 ENSG00000255485 ENSG00000255486 ENSG00000255497 ENSG00000255504 ENSG00000255513
ENSG00000255517 ENSG00000255552 ENSG00000255560 ENSG00000255583 ENSG00000255819 ENSG00000255864 ENSG00000255892 ENSG00000255958 ENSG00000256030 ENSG00000256044 ENSG00000256083 ENSG00000256098 ENSG00000256128 ENSG00000256155 ENSG00000256206 ENSG00000256210 ENSG00000256221 ENSG00000256346 ENSG00000256356 ENSG00000256372 ENSG00000256500 ENSG00000256591 ENSG00000256594 ENSG00000256637 ENSG00000256640
ENSG00000256661 ENSG00000256663 ENSG00000256667 ENSG00000256748 ENSG00000256769 ENSG00000256779 ENSG00000256810 ENSG00000256825 ENSG00000256843 ENSG00000256861 ENSG00000256913 ENSG00000256950 ENSG00000256966 ENSG00000257037 ENSG00000257052 ENSG00000257070 ENSG00000257113 ENSG00000257114 ENSG00000257135 ENSG00000257139 ENSG00000257146 ENSG00000257164 ENSG00000257169 ENSG00000257228 ENSG00000257252
ENSG00000257292 ENSG00000257303 ENSG00000257345 ENSG00000257355 ENSG00000257404 ENSG00000257433 ENSG00000257497 ENSG00000257514 ENSG00000257545 ENSG00000257558 ENSG00000257599 ENSG00000257649 ENSG00000257674 ENSG00000257718 ENSG00000257730 ENSG00000257763 ENSG00000257800 ENSG00000257818 ENSG00000257848 ENSG00000257852 ENSG00000257865 ENSG00000257894 ENSG00000257906 ENSG00000257966 ENSG00000257976
ENSG00000257998 ENSG00000258017 ENSG00000258048 ENSG00000258052 ENSG00000258120 ENSG00000258128 ENSG00000258173 ENSG00000258256 ENSG00000258290 ENSG00000258332 ENSG00000258373 ENSG00000258376 ENSG00000258425 ENSG00000258446 ENSG00000258465 ENSG00000258493 ENSG00000258513 ENSG00000258524 ENSG00000258529 ENSG00000258538 ENSG00000258542 ENSG00000258552 ENSG00000258557 ENSG00000258565 ENSG00000258571
